PMC3131061__F1
Homo sapiens, Harmonizome dataset PFOCR Pathway Figure Associations 2023

TIR and NFKB signaling pathways (Pathway Figure Optical Character Recognition, )

Study: PMC3131061
Link: https://pfocr.wikipathways.org/figures/PMC3131061__F1.html
Set type: pathway

Genes (7):
EDAR, IRAK1, IRAK4, BCR, TRAF6, TLR3, MYD88
